Organism: Homo sapiens
Source: DisGeNET, all sources
Class: Mental or Behavioral Dysfunction

Score 0.3 or more (1):
- MAOA (monoamine oxidase A)

Score 0.1 to 0.3 (3):
- FLT4 (fms related receptor tyrosine kinase 4)
- SLC6A4 (solute carrier family 6 member 4)
- PKD2L1 (polycystin 2 like 1, transient receptor potential cation channel)

Score below 0.1, mostly text-mined (59):
- DRD2 (dopamine receptor D2)
- ALDH2 (aldehyde dehydrogenase 2 family member)
- CCRL2 (C-C motif chemokine receptor like 2)
- EIF2AK1 (eukaryotic translation initiation factor 2 alpha kinase 1)
- CCHCR1 (coiled-coil alpha-helical rod protein 1)
- ALLC (allantoicase)
- ANKK1 (ankyrin repeat and kinase domain containing 1)
- BDNF (brain derived neurotrophic factor)
- HTR2A (5-hydroxytryptamine receptor 2A)
- MAOB (monoamine oxidase B)
- OXTR (oxytocin receptor)
- MTA2 (metastasis associated 1 family member 2)
- STIN2-VNTR
- ADH1B (alcohol dehydrogenase 1B (class I), beta polypeptide)
- ANK3 (ankyrin 3)
- AVP (arginine vasopressin)
- AVPR1A (arginine vasopressin receptor 1A)
- CAT (catalase)
- CRP (C-reactive protein)
- CYP2E1 (cytochrome P450 family 2 subfamily E member 1)
- DBH (dopamine beta-hydroxylase)
- ACE (angiotensin I converting enzyme)
- DRD4 (dopamine receptor D4)
- DRD5 (dopamine receptor D5)
- ATN1 (atrophin 1)
- ELK3 (ETS transcription factor ELK3)
- EXT1 (exostosin glycosyltransferase 1)
- FAAH (fatty acid amide hydrolase)
- FGD1 (FYVE, RhoGEF and PH domain containing 1)
- FKBP5 (FKBP prolyl isomerase 5)
- GABBR1 (gamma-aminobutyric acid type B receptor subunit 1)
- GABRA2 (gamma-aminobutyric acid type A receptor subunit alpha2)
- GAD1 (glutamate decarboxylase 1)
- HARS1 (histidyl-tRNA synthetase 1)
- HTR1B (5-hydroxytryptamine receptor 1B)
- HTR2B (5-hydroxytryptamine receptor 2B)
- IARS1 (isoleucyl-tRNA synthetase 1)
- IL10 (interleukin 10)
- NTRK2 (neurotrophic receptor tyrosine kinase 2)
- POMC (proopiomelanocortin)
- PRL (prolactin)
- ROBO2 (roundabout guidance receptor 2)
- SRSF5 (serine and arginine rich splicing factor 5)
- SNAP25 (synaptosome associated protein 25)
- TGFB1 (transforming growth factor beta 1)
- THAS (thoracoabdominal syndrome)
- TNF (tumor necrosis factor)
- HGS (hepatocyte growth factor-regulated tyrosine kinase substrate)
- HTR3B (5-hydroxytryptamine receptor 3B)
- ADAMTS2 (ADAM metallopeptidase with thrombospondin type 1 motif 2)
- BAG3 (BAG cochaperone 3)
- SIRT1 (sirtuin 1)
- CCAR1 (cell division cycle and apoptosis regulator 1)
- LRFN2 (leucine rich repeat and fibronectin type III domain containing 2)
- COL25A1 (collagen type XXV alpha 1 chain)
- EBPL (EBP like)
- SLC22A12 (solute carrier family 22 member 12)
- OR2AG1 (olfactory receptor family 2 subfamily AG member 1)
- LINC00951 (long independently transcribed non-coding RNA 951)

Disease: Antisocial Personality Disorder
UMLS: C0003431
